Pseudocheirus peregrinus: curated Gene Ontology annotations
Source: UniProt-GOA
Evidence codes: ISS sequence or structural similarity

mitochondrial inner membrane (cellular component, GO:0005743)
- MT-CYB (Cytochrome b): located in, ISS
- MT-ND4L (NADH-ubiquinone oxidoreductase chain 4L): located in, ISS

respiratory chain complex I (cellular component, GO:0045271)
- MT-ND4L: part of, ISS

NADH dehydrogenase (ubiquinone) activity (molecular function, GO:0008137)
- MT-ND4L: enables, ISS
